Transcription factor: ZNF324B (zinc finger protein 324B)
Species: Homo sapiens
Database: ChEA3 tissue library, upper GI
Content: genes co-expressed with the factor in samples of this tissue

Co-expressed genes (300):
HNRNPKP2, IPO7P1, NLRP6, HERC2P10, TMSB4Y, CPNE9, NPIPB8, ANKRD26P4, BMPR1AP1, AC007325.3, AC023491.1, CTD-2015B23.2, RP11-26H16.4, RP4-781L3.1, PGGT1BP1, TGM7, PROS2P, FCRLB, PIGCP1, TAS1R1, TLDC2, PPP1R14D, RPTN, RP4-725G10.3, DNASE1L1,
POM121B, LY75-CD302, KLHL2P1, IL18R1, PIK3R5, RP11-540D14.8, EEF1A1P3, AC007318.5, GPAT3, RP4-775C13.1, MROH7-TTC4, CHADL, RPL23AP17, KCNG3, NUS1P1, PDCD6IPP1, PRDM8, ZC3H11B, RP5-877J2.1, SLC43A3, GNLY, IL24, DPY19L1P2, PKHD1L1, SLC10A6,
AGTR1, GCH1, AC009065.1, ZNF319, TMEM170B, CTD-2554C21.1, CORO6, PITX2, AL513122.2, ICAM5, CCN3, SYS1-DBNDD2, FASTKD4, MSNP1, RP11-514O12.4, CILP, TBX5, B3GALT4, RP11-174O3.3, TNFRSF10D, RP11-488C13.1, TPI1P1, PTPN18, MOGS, SAP30L,
PODXL, BCL6B, KLHL11, TCAF1P1, DNM1P47, LONRF3, IRF9, P2RX1, PTPN22, TMEM229B, ACP5, PVRIG, AC069368.3, BBC3, PLB1, PLPP7, STARD8, STAT5B, MFAP3L, F8, KLHDC7B, C4B_2, TXNDC11, RASA4DP, SH3PXD2B,
TRIM25, RAB11FIP3, CCT6A2P, CTD-3138B18.4, ATP8B2, VAC14, ACP2, FMN1, FZD4, CSF2RB, PCGF5, CITED4, UBASH3B, STX1B, BCL2A1, SHKBP1, NIF3L1, SGMS2, LTB4R, CARMIL2, MFHAS1, LINC01556, TKTL1, ETF1, PIWIL4,
MAT2A, PLCB3, TERF1P1, ZNF602P, AC073052.1, CLDN16, LPA, RGS18, PKD1P5, TNFRSF10C, THBD, APOBEC3F, HS6ST1P1, RP11-119H12.4, SLC43A1, ASIC1, HMGN1P15, CD69, UBR7, RP11-713H12.1, SLC45A3, SHF, PTPRB, LATS2, ENO1P1,
PPP1R37, FAM53B, MAPRE1, CD4, CMKLR1, TBX22, ADPRH, RPL6P27, IRAK3, DCP2, EDEM1, DOCK2, KIF13A, IL2RA, MIDN, RAB3IL1, ZNF217, KLF13, ITGAM, KBTBD11, TACR2, GIMAP8, RP11-1060J15.3, URB2, RBMX,
NCR3LG1, PDIA3P1, ABHD14B, ARHGAP10, ADD1, UBAP2L, RPL23A, RALGDS, EEF1B2P8, RPS10P3, PMEL, HPS6, RIPK3, GOLGA3, TOB1, GNPTAB, USP31, AMIGO3, P2RY10, TGFBR1, FOXD1, POU3F3, ANKRD2, EHD3, RPRM,
MS4A4A, C2orf42, PLEKHB2, SPATA2, RASSF5, CRY2, SSR1, RPL21P5, ACACA, TRO, EEF1A1P5, NPM1P14, STRN, SAMD8, DKC1, KCNAB1, KAZN, MFSD12, DDX39B, ZYX, RABGGTB, STX3, NCF2, ATP2A2, ATP13A3,
ZFAT, WASF1, NLRC5, MTATP6P2, PTPRO, S100A4, SUN2, AGO2, PGR, MRC1, NOP58, CDC5L, SETDB1, CAB39L, ST8SIA6, KLF17, CCNT1, TBC1D24, ZBTB47, MS4A6A, NOP56, BLTP3A, UBE2Q2P16, SORL1, ADM,
IL15RA, PITPNB, MFSD2A, LARP4B, YKT6, SPDYA, MAMDC2, OR2A7, ADAM15, KLF16, RP11-381O7.3, GCOM1, PANX1, MAMLD1, MSRB1, TMEM150A, AC017079.4, ADRB2, TMC5, AGFG2, PHRF1, NDST2, EIF4EBP2, MBOAT1, SIAE,
WASH6P, MCMBP, SCAND3, PTPRJ, WDR37, GIPC2, NPLOC4, OTULIN, TAF6L, RPL21, FURIN, RANBP1, GFOD1, BAZ2A, CATSPERH, PARP14, KLHL6, PFKFB2, SEC22C, VMP1, UBAP2, ADCY9, C3, RP3-468K18.7, SPDYE6
